Organism: Homo sapiens
Source: Rat Genome Database disease ontology annotations
Evidence codes: IAGP association of genotype and phenotype

Genes annotated directly (1):
- ITPA (inosine triphosphatase): IAGP from ClinVar; IAGP from OMIM; IAGP from ClinVar PMID:17576681; 3 more

Disease: developmental and epileptic encephalopathy 35
A developmental and epileptic encephalopathy characterized by seizure onset in the first months of life, absence of normal development and absence of myelination of early neurological structures that has material basis in homozygous or compound heterozygous mutation in the ITPA gene on chromosome 20p13.
Identifier: DOID:0080458
Synonyms: DEE35; early infantile epileptic encephalopathy 35; EIEE35; ITPA-related encephalopathy
Parent terms: is a early infantile epileptic encephalopathy; is a autosomal recessive disease; is a developmental and epileptic encephalopathy
